# establishment of protein localization to organelle

Organism: Dictyostelium discoideum
Source: Gene Ontology annotations
Aspect: biological process
Evidence codes: IEA electronic annotation

The directed movement of a protein to a specific location on or in an organelle. Encompasses establishment of localization in the membrane or lumen of a membrane-bounded organelle.

Genes annotated directly (1):
- vps22 (EAP30 family protein): involved in, IEA

Further genes annotated to more specific terms (108):
DDB_G0270196 timm17 oxaA DDB_G0286131 srp14-2 oxaB ipo4 DDB_G0279693 tom40 pex10 DDB_G0281747 nup133 bcs1lB sec61a ssr3 tnpo vps36 srp68 vps8 pex5 mon1 srp14-1 DDB_G0286541 DDB_G0277993 pex13
grpE bcs1lA DDB_G0274915 DDB_G0279039 nup155 ap3d1 DDB_G0279045 spc2 DDB_G0269860 DDB_G0283099 DDB_G0269502 DDB_G0272318 nup107 DDB_G0272294 sec61g DDB_G0268790 tom7 dnajc19 DDB_G0289621 DDB_G0291650 ipo13B calA timm16 pex7 vps46
sec13 DDB_G0272200 DDB_G0283745 srp54 accA DDB_G0286765 nup54 pex12 ranB nup85 sgtA ipo13A cnrP DDB_G0276109 pex14 DDB_G0274275 spc1 srp72 sec61b DDB_G0275389 DDB_G0284133 alxA ranA pex19 DDB_G0272358
DDB_G0292818 tom1 DDB_G0270206 srpRB romo1 DDB_G0281043 spc3 pex6 DDB_G0283573 vps25 DDB_G0273595 pex3 vps41 nup93 DDB_G0278973 srpR vps28 DDB_G0268246 srp9 DDB_G0288073 DDB_G0291892 vps15 DDB_G0276413 pex1 vps37
nup62 nup98 DDB_G0292402 nutf2 srp19 DDB_G0273149 pex4 pex2

Identifier: GO:0072594
Synonyms: establishment of protein localisation to organelle
Parent terms: is a establishment of protein localization
Child terms with annotated genes: protein import into nucleus (39); protein transmembrane import into intracellular organelle (21); protein insertion into mitochondrial membrane (8); establishment of protein localization to chromosome (2); establishment of protein localization to endoplasmic reticulum (22); establishment of protein localization to peroxisome (13); establishment of protein localization to vacuole (15)
